Organism: Gallus gallus
Source: Gene Ontology annotations
Aspect: biological process
Evidence codes: IBA biological aspect of ancestor; IDA direct assay; IEA electronic annotation

Genes annotated directly (7):
- BVES (blood vessel epicardial substance): involved in, IDA PMID:16188940; IBA; IEA
- ITGB5 (integrin subunit beta 5): involved in, IEA
- KIFC2 (kinesin family member C2): involved in, IEA
- PKP3 (plakophilin 3): involved in, IEA
- PLEKHA7 (pleckstrin homology domain containing A7): involved in, IBA
- POPDC2 (popeye domain containing 2): involved in, IBA
- VCL (vinculin): involved in, IDA PMID:20086044; IEA

Further genes annotated to more specific terms (2):
- CCN3 (cellular communication network factor 3)
- KIT (KIT proto-oncogene, receptor tyrosine kinase)

GO term: epithelial cell-cell adhesion
The attachment of an epithelial cell to another epithelial cell via adhesion molecules.
Identifier: GO:0090136
Parent terms: is a cell-cell adhesion
Child terms with annotated genes: endothelial cell-cell adhesion (1); melanocyte adhesion (1)
